Relations of Homo sapiens SWSAP1 in curated interaction databases, through Pathway Commons

SWSAP1 interacts with A2M (BioGRID) [PMID 21163940]; ABCF3 (IntAct) [PMID 31665741]; ADAR (IntAct) [PMID 31665741]; ADD3 (IntAct) [PMID 31665741]; ADK (IntAct) [PMID 31665741]; ADNP (IntAct) [PMID 31665741]; AHSA1 (IntAct) [PMID 31665741]; AIP (IntAct) [PMID 31665741]; ALDH7A1 (IntAct) [PMID 31665741]; ALMS1 (IntAct) [PMID 31665741]; ANKRD40 (IntAct) [PMID 31665741]; AP3S1 (IntAct) [PMID 31665741]; ARAP3 (BioGRID) [PMID 33961781]; ARHGAP1 (IntAct) [PMID 31665741]; ARHGEF10 (IntAct) [PMID 31665741]; ARL3 (IntAct) [PMID 31665741]; ATP5PD (IntAct) [PMID 31665741]; ATXN2 (IntAct) [PMID 31665741]; BANP (BioGRID) [PMID 33961781]; C1orf198 (IntAct) [PMID 31665741]; CACYBP (IntAct) [PMID 31665741]; CAV1 (IntAct) [PMID 31665741]; CAVIN1 (IntAct) [PMID 31665741]; CCT2 (IntAct) [PMID 31665741]; CCT8 (IntAct) [PMID 31665741].
SWSAP1 interacts with CDC23 (BioGRID) [PMID 33961781]; CDC37 (IntAct) [PMID 31665741]; CEP97 (IntAct) [PMID 31665741]; CFAP20 (IntAct) [PMID 31665741]; CFL2 (IntAct) [PMID 31665741]; CHD8 (IntAct) [PMID 31665741]; CHMP2B (IntAct) [PMID 31665741]; CIAPIN1 (IntAct) [PMID 31665741]; COMMD8 (IntAct) [PMID 31665741]; COPB2 (IntAct) [PMID 31665741]; COPS3 (IntAct) [PMID 31665741]; COPS7A (IntAct) [PMID 31665741]; COPZ1 (IntAct) [PMID 31665741]; COPZ2 (IntAct) [PMID 31665741]; CRK (IntAct) [PMID 31665741]; CUL7 (BioGRID) [PMID 33961781]; CWC15 (IntAct) [PMID 31665741]; CYLD (IntAct) [PMID 31665741]; DARS1 (IntAct) [PMID 31665741]; DBNL (IntAct) [PMID 31665741]; DDX46 (IntAct) [PMID 31665741]; DDX6 (IntAct) [PMID 31665741]; DIP2B (IntAct) [PMID 31665741]; DLG1 (IntAct) [PMID 31665741]; DNAJB1 (IntAct) [PMID 31665741].
SWSAP1 interacts with DPYSL2 (IntAct) [PMID 31665741]; DRG1 (IntAct) [PMID 31665741]; DST (IntAct) [PMID 31665741]; DSTN (IntAct) [PMID 31665741]; DVL2 (IntAct) [PMID 31665741]; ECD (IntAct) [PMID 31665741]; EFHD2 (IntAct) [PMID 31665741]; EFTUD2 (IntAct) [PMID 31665741]; EIF3E (IntAct) [PMID 31665741]; EIF3G (IntAct) [PMID 31665741]; EIF3H (IntAct) [PMID 31665741]; EIF4A1 (IntAct) [PMID 31665741]; EIF4B (IntAct) [PMID 31665741]; EIF5A (IntAct) [PMID 31665741]; EIF5B (IntAct) [PMID 31665741]; EMSY (IntAct) [PMID 31665741]; EPB41L1 (IntAct) [PMID 31665741]; EPM2AIP1 (IntAct/BioGRID) [PMID 32296183]; ETFB (IntAct) [PMID 31665741]; FAM171A1 (IntAct) [PMID 31665741]; FIGNL1 (IntAct/BioGRID) [PMID 30926776, 31665741]; FIP1L1 (IntAct) [PMID 31665741]; GAPDHS (IntAct/BioGRID) [PMID 28514442, 33961781]; GBE1 (IntAct) [PMID 31665741]; GIGYF2 (IntAct) [PMID 31665741].
SWSAP1 interacts with GLRX3 (IntAct) [PMID 31665741]; GOLGA3 (IntAct) [PMID 31665741]; GOLGB1 (IntAct) [PMID 31665741]; GSDME (IntAct) [PMID 31665741]; GTF2F2 (IntAct) [PMID 31665741]; GTF2H2 (BioGRID) [PMID 33961781]; HAUS5 (BioGRID) [PMID 33961781]; HAUS6 (IntAct) [PMID 31665741]; HBS1L (IntAct) [PMID 31665741]; HCFC1 (IntAct) [PMID 31665741]; HDLBP (IntAct) [PMID 31665741]; HELZ (BioGRID) [PMID 33961781]; HMGB1 (IntAct) [PMID 31665741]; HMGN2 (IntAct) [PMID 31665741]; HNRNPM (IntAct) [PMID 31665741]; HSPH1 (IntAct) [PMID 31665741]; HUWE1 (IntAct) [PMID 31665741]; IQGAP3 (BioGRID) [PMID 33961781]; JMJD1C (IntAct) [PMID 31665741]; JPT2 (IntAct) [PMID 31665741]; LMO7 (IntAct) [PMID 31665741]; LRRC59 (IntAct) [PMID 31665741]; LXN (IntAct) [PMID 31665741]; MAGED2 (IntAct) [PMID 31665741]; MAP7D3 (IntAct) [PMID 31665741].
SWSAP1 interacts with MAPRE2 (IntAct) [PMID 31665741]; MBNL1 (IntAct) [PMID 31665741]; MKI67 (IntAct) [PMID 31665741]; MTA1 (IntAct) [PMID 31665741]; N4BP2L2 (BioGRID) [PMID 33961781]; NAA50 (IntAct) [PMID 31665741]; NACA (IntAct) [PMID 31665741]; NANS (IntAct) [PMID 31665741]; NAP1L4 (IntAct) [PMID 31665741]; NEDD1 (IntAct) [PMID 31665741]; NEK1 (IntAct) [PMID 31665741]; NME7 (BioGRID) [PMID 33961781]; NMT2 (IntAct) [PMID 31665741]; NPRL3 (BioGRID) [PMID 33961781]; NRBF2 (IntAct) [PMID 31665741]; NUDC (IntAct) [PMID 31665741]; NUDCD2 (IntAct) [PMID 31665741]; NUDT4 (IntAct) [PMID 31665741]; NUFIP2 (IntAct) [PMID 31665741]; NUMBL (IntAct) [PMID 31665741]; NUP214 (IntAct) [PMID 31665741]; PABPC1 (IntAct) [PMID 31665741]; PALMD (IntAct) [PMID 31665741]; PARK7 (IntAct) [PMID 31665741]; PARP4 (IntAct) [PMID 31665741].
SWSAP1 interacts with PBK (IntAct) [PMID 31665741]; PCMT1 (IntAct) [PMID 31665741]; PCYT1A (IntAct) [PMID 31665741]; PDAP1 (IntAct) [PMID 31665741]; PDLIM1 (IntAct) [PMID 31665741]; PDLIM5 (IntAct) [PMID 31665741]; PDLIM7 (IntAct) [PMID 31665741]; PDS5B (IntAct) [PMID 31665741]; PEAK1 (IntAct) [PMID 31665741]; PEX6 (BioGRID) [PMID 33961781]; PFDN2 (IntAct) [PMID 31665741]; PIH1D1 (IntAct) [PMID 31665741]; PLA2G10 (IntAct/BioGRID) [PMID 28514442, 33961781]; PLEKHF2 (IntAct) [PMID 31665741]; PLRG1 (IntAct) [PMID 31665741]; PML (IntAct) [PMID 31665741]; PPIP5K1 (BioGRID) [PMID 33961781]; PPM1B (IntAct) [PMID 31665741]; PPP3CA (IntAct) [PMID 31665741]; PPP6R3 (IntAct) [PMID 31665741]; PRMT1 (IntAct) [PMID 31665741]; PSMC1 (IntAct) [PMID 31665741]; PSMC3 (IntAct) [PMID 31665741]; PSMD1 (IntAct) [PMID 31665741]; PSMD4 (IntAct) [PMID 31665741].
SWSAP1 interacts with PSMD7 (IntAct) [PMID 31665741]; PSME1 (IntAct) [PMID 31665741]; PSME3 (IntAct) [PMID 31665741]; PTGES3 (IntAct) [PMID 31665741]; RAB33B (BioGRID) [PMID 33961781]; RAD17 (BioGRID) [PMID 33961781]; RAD51 (IntAct/BioGRID) [PMID 21965664, 30926776]; RAD51B (IntAct/BioGRID) [PMID 21965664]; RAD51C (IntAct/BioGRID) [PMID 21965664]; RAD51D (IntAct/BioGRID) [PMID 21965664]; RANBP1 (IntAct) [PMID 31665741]; RECQL (IntAct) [PMID 31665741]; REEP1 (BioGRID) [PMID 33961781]; RFC4 (IntAct) [PMID 31665741]; RGL3 (BioGRID) [PMID 33961781]; RHEB (IntAct) [PMID 31665741]; RHOC (IntAct) [PMID 31665741]; RNF31 (BioGRID) [PMID 33961781]; RPS25 (IntAct) [PMID 31665741]; RUVBL1 (IntAct) [PMID 31665741]; SAP18 (IntAct) [PMID 31665741]; SAP30BP (IntAct) [PMID 31665741]; SDCBP (IntAct) [PMID 31665741]; SEPTIN2 (IntAct) [PMID 31665741]; SETX (BioGRID) [PMID 33961781].
SWSAP1 interacts with SF3A1 (IntAct) [PMID 31665741]; SF3B3 (IntAct) [PMID 31665741]; SKP1 (IntAct) [PMID 31665741]; SLC3A2 (IntAct) [PMID 31665741]; SMC4 (IntAct) [PMID 31665741]; SMNDC1 (IntAct) [PMID 31665741]; SNAP29 (IntAct) [PMID 31665741]; SNRPB (IntAct) [PMID 31665741]; SNX3 (IntAct) [PMID 31665741]; SNX6 (IntAct) [PMID 31665741]; SNX9 (IntAct) [PMID 31665741]; SPAG9 (IntAct) [PMID 31665741]; SPG21 (IntAct/BioGRID) [PMID 32296183]; SPIDR (IntAct/BioGRID) [PMID 31665741, 33961781]; SQSTM1 (IntAct) [PMID 31665741]; SRP54 (IntAct) [PMID 31665741]; ST13 (IntAct) [PMID 31665741]; STAU1 (IntAct) [PMID 31665741]; STIP1 (IntAct) [PMID 31665741]; STRAP (IntAct) [PMID 31665741]; STX5 (IntAct) [PMID 31665741]; SUGT1 (IntAct) [PMID 31665741]; SYNJ2 (IntAct) [PMID 31665741]; TARDBP (IntAct) [PMID 31665741]; TASOR (IntAct) [PMID 31665741].
SWSAP1 interacts with TCP1 (IntAct) [PMID 31665741]; TGFB1I1 (IntAct) [PMID 31665741]; THOC7 (IntAct) [PMID 31665741]; TMOD3 (IntAct) [PMID 31665741]; TNPO2 (IntAct) [PMID 31665741]; TNS3 (IntAct) [PMID 31665741]; TRAPPC3 (IntAct) [PMID 31665741]; TRIM25 (IntAct) [PMID 31665741]; TRIM28 (IntAct) [PMID 31665741]; TWF2 (IntAct) [PMID 31665741]; TXNRD1 (IntAct) [PMID 31665741]; UBA3 (IntAct) [PMID 31665741]; UBB (IntAct/BioGRID) [PMID 28514442, 33961781]; UBE2M (IntAct) [PMID 31665741]; UBFD1 (IntAct) [PMID 31665741]; UBP1 (IntAct) [PMID 31665741]; UPF2 (IntAct) [PMID 31665741]; VBP1 (IntAct) [PMID 31665741]; VTA1 (IntAct) [PMID 31665741]; WIPI1 (IntAct) [PMID 31665741]; WIPI2 (IntAct) [PMID 31665741]; XRCC3 (IntAct/BioGRID) [PMID 21965664]; YEATS2 (IntAct) [PMID 31665741]; YKT6 (IntAct) [PMID 31665741]; ZC3HAV1 (IntAct) [PMID 31665741].
SWSAP1 interacts with ZHX3 (IntAct) [PMID 31665741]; ZMYND8 (IntAct) [PMID 31665741]; ZSWIM7 (IntAct/BioGRID) [PMID 21965664, 25659377, 28514442, 30836272, 31665741, 32296183 and 1 more]; ZYX (IntAct) [PMID 31665741].
SWSAP1 is in a complex with PDS5B (IntAct) [PMID 14681455, 21965664, 34253720, 34311385]; SPIDR (IntAct) [PMID 14681455, 21965664, 34253720, 34311385]; ZSWIM7 (IntAct) [PMID 14681455, 21965664, 34253720, 34311385].